# meiotic sister chromatid cohesion (GO:0051177)

Organism: Caenorhabditis elegans
Source: WormEnrichr library GO Biological Process GeneRIF
Set type: genes linked to the term through PubMed papers that mention both

Genes (10):
lab-1, coh-3, capg-1, gsp-2, coh-4, scc-3, air-2, wapl-1, htp-3, smc-3
